Organism: Mus musculus
Source: Gene Ontology annotations
Aspect: biological process
Evidence codes: IEA electronic annotation; ISO sequence orthology; ISS sequence or structural similarity

Genes annotated directly (1):
- Cyp2w1 (cytochrome P450, family 2, subfamily w, polypeptide 1): involved in, ISS; IEA; ISO

Further genes annotated to more specific terms (3):
Gsta3, Nfe2l2, Akr7a5

GO term: aflatoxin metabolic process
The chemical reactions and pathways involving aflatoxin, a fungal metabolite found as a contaminant in moldy grains that induces liver cancer. Aflatoxin induces a G to T transversion at codon 249 of p53, leading to its inactivation. Aflatoxin is converted to a chemical carcinogen by P450.
Identifier: GO:0046222
Synonyms: aflatoxin metabolism
Parent terms: is a mycotoxin metabolic process
Child terms with annotated genes: aflatoxin catabolic process (3)
